Organism: Homo sapiens
Source: Enrichr library DisGeNET
Set type: genes associated with a disease
Resource: https://www.disgenet.org

Genes (786):
IL4R, FLNA, F5, CCL22, MIR145, MIR210, IL1RAPL1, PTGIS, CYP2B6, PDZK1, UBIAD1, CST3, VKORC1, COMT, ROBO1, BECN1, NR1I2, WNT16, HLA-B, ACD, CGA, SELE, CCL2, FBLN1, GRK2,
MIR197, MIR216A, LPL, CTF1, NOX4, ENG, LDLR, YWHAE, ENPP3, SLC5A2, HIC1, MEF2A, SLIT2, LOX, THPO, KMT2A, APOB, MGP, CRP, ALOX12, MYBPC3, FGA, RNASE1, SERPINF1, HSD11B2,
APCS, TMED1, HSF1, SLCO6A1, NPPB, CDK8, SOD2, USF1, JAK3, GPR35, GH1, CCRL2, C20orf181, CIMT, CASR, IL15, ENHO, CYP11B2, PDE4A, FLCN, GOT2, PHLPP1, APRT, MAP4, LCAT,
PIK3CB, FLT1, LIPE, IFI30, CFH, MPO, SLC2A9, GNB3, LRP8, PLA2G6, STN1, KNG1, P2RY12, AMPD1, SHBG, MAP3K5, MAPK7, ACOX2, TAGLN, MC3R, UTS2, ZGLP1, BHMT, MIR208B, CLOCK,
RAPSN, F7, MB, FHL1, GPER1, AGTR1, PNPLA3, CD40, DECR1, BCL3, FOSB, KCNIP3, NPR1, CD74, APLNR, EPHA1, PRH2, GCH1, CRY1, TRDMT1, ADIPOQ, F3, CSN3, PIK3CD, ATP6AP2,
MMP2, PTGS1, ALOX15, AGER, AGO2, EPOR, ITGB2, TNF, KCNA3, MIR208A, NOD2, BCL11B, MT1A, HSPB1, THBS4, RARRES2, CDKN2B-AS1, SLC2A4, CYP2C19, GPX3, RETN, ALDH2, SEMA6A, CRYGD, IRF5,
OXA1L, COL6A2, HTT, DSP, UGT1A1, MTHFR, SELP, IL1B, POU2F3, IL1RN, ADRB1, ALOX5, NRG1, FDFT1, NUP155, ASCL1, GP6, HDAC3, GPRC5D, SHMT1, PLIN1, TYRP1, FABP1, GLP1R, DYM,
VWF, APOC1, HSPD1, APOM, DUSP1, MT-TL1, SMARCA4, MYH7, CAPN10, ABCC6, PROS1, MDM2, TM7SF2, VAMP8, SPZ1, ADIPOR1, TERF1, TXN2, MSRA, CEACAM5, PCBP1, LIPA, NOX1, CCL21, EEF1A2,
HSP90B2P, KCNE1, TGFBR1, SELENOS, LEP, PRKAR2A, IGFBP3, PLAT, APOC2, GATA4, CYP2J2, SERPINE1, RENBP, SOCS2, S100A1, MBL2, CTSS, LNPEP, FABP3, F12, MIR221, ROS1, IDH2, CCL5, CD86,
HTRA1, LGALS3, SLC6A4, APOA2, SOD3, SAA1, SCN10A, ESR1, KIF6, HEATR6, PROC, ADD1, PECAM1, ABL1, FOXC2, KCNJ5, ANK2, ADIPOR2, IFNG, AMD1P2, AKR1A1, HNF1A, SLC9A1, SAG, RBP4,
HFE, FABP2, MIRLET7G, APOH, OSBPL11, TUBB, AGT, CNR1, ANGPTL3, KLF3, CDH13, BBS4, NR1H4, TP53COR1, ASIC3, CYBA, VDR, PPARG, HLA-DRB1, PRSS55, UCN, TGFB1, NAMPT, PON3, HLP,
CHI3L1, IRS1, MMP3, PEAR1, ADRB2, TFPI2, APOA5, NOD1, IL6, IL10, VEGFA, CXCL5, APOA1, ELN, PDE3A, FABP4, GPR55, VPS51, NOTCH3, DKK1, PCSK7, CCN6, MIR155, NFKB1, MED15,
LTBR, PPID, HTR2A, CUBN, NGF, RGS2, IL1A, PLA2G2A, CERS2, H19, PLA2G1B, EDN2, TLR4, LOC102724560, TSC22D3, PGR-AS1, JUN, MED23, CYP7A1, TRAF1, MIR33A, REN, RYR3, COL5A2, SPRY1,
CLCN3, NCF1, TLR8, MTR, TXNRD3, CRISP2, TP53, AS3MT, HPGDS, LGALS2, BDNF, KEAP1, KLF6, OR10A4, BCHE, NPPA, CD34, CAV3, LINC01194, SEC63, SFTPD, APOC3, PDE5A, HPD, PLG,
S100A9, ACP1, SPP1, MSTN, BRCA1, PPARD, G6PD, HHIPL1, NOS3, CAV1, STAT4, HBB, ZBTB7C, MTTP, HOPX, TFPI, HIF1A-AS1, ANXA5, ACE2, BDKRB2, TICAM2, LPAL2, MT-CO2, TGFBR2, APOA4,
SLC2A2, TAT, UCP2, RHOA, SERP1, COL4A2, GIP, PDCD4, TERC, IL4, FBLN5, ALOX5AP, LPA, S100A8, ACE, IGF2, TBPL1, GPRC5C, CTSK, EDNRB, IL33, TRPV2, MFAP1, PPBP, MT-ND5,
NAAA, NOS1, IL1R1, DDAH2, RHOD, SERPINH1, HMGCR, CD40LG, VASP, HLA-C, MT-CYB, SLC27A6, MIA3, TTC7B, GHS, PGF, NAALAD2, SCN2A, CHST3, ABHD5, NPR2, FN1, SCARB1, MIR144, DBH,
CEBPA, SIRT3, NHS, SOAT1, TNFRSF11A, ETV3, EHMT1, KCNQ1, DHX40, FFAR2, ATM, CYBB, SLC6A7, APOE, CXCL8, EPRS1, PTGER2, RELN, BTF3P11, ABCC8, HSPB3, EDN3, ARMS2, GABPA, RPS6KB1,
ITGB4, MIR214, MIR499A, GSTM1, NFE2L2, PRKAA1, VSX1, ENPP1, FOS, HIF1A, ANGPT1, SLC33A1, COL6A3, PON1, F8, HSD11B1, CAPN5, SH2B3, HBA1, FADS1, EPO, MT1B, LIPG, NPR3, CYP19A1,
FADS2, FTO, BACE1, KCNJ11, NR3C2, COL6A1, CX3CR1, FOXO1, SORT1, NPY, TRIB1, POMC, F9, GCG, VCAM1, GDNF, TNFSF10, HP, F2, FGF23, TUBB1, MMP9, MAOA, DAPK3, FCGR3A,
TSPAN15, DACH1, PRDX3, ABCA1, IL33R, PTPN22, MMP8, SESN2, ZC3H12A, SMOC1, CDC42, ADRB3, KLF14, MFAP4, MMP1, ALB, LIPC, JCAD, SLC6A2, UMOD, GPX1, OLR1, FOLH1, PF4, ABCG8,
TM6SF2, TH, RBM45, LEPR, ROCK1, DYSF, RIEG2, MBTPS1, SCN5A, RYR2, MAS1, SIRT2, F2RL3, IRX4, LEPQTL1, IGF2BP2, ACVRL1, EFNB2, GMFG, CSF2, BRAP, SELENOP, ARG2, NPY1R, NLRP3,
CHDH, CYP1B1, IL5, CDKN2B, LTC4S, APP, SIRT1-AS, CEACAM1, PLTP, MIR21, WNK1, ADAM11, PTX3, PTGIR, CD320, ESR2, PRG4, ZNF318, INS, FLAD1, AMD1, KLF2, CXCL12, TNFRSF11B, SLC27A1,
BAG3, CAD, PROKR2, SLC44A2, BBS1, ANGPT2, AMBP, CASP1, FLNC, CHGA, GLUL, OTC, CXCL16, CSF1, JUNB, SIRT1, CD36, TRPM7, NR4A2, PIK3CG, KCNMA1, TLR2, IGFBP1, MCF2L, FCGR3B,
TRIB3, PADI4, NEDD4L, NANOS3, MIR146A, INSR, PHOX2B, DNAH8, PTH, DPP4, SPRED2, SLC23A2, HTR2C, HHIP, HSPA1A, KRT90P, CHRNA5, ADH1B, PPIF, ADRA2A, VNN1, MEPE, ABCG1, GGH, FGB,
EDNRA, GSTK1, CDKN2A, MMP12, AKR1B1, HGF, YWHAZ, NTN1, PRKCSH, PTGS2, DCLK1, HABP2, MIR382, THBD, HRH1, GCLC, HMOX1, PLA2G7, ICAM1, ABO, ABCC9, ELANE, NPC1, CAT, SHC1,
PLA2G10, CAMP, PNPLA2, AKT1, EDN1, TNNI3K, GHRL, HCP5B, ADGRL1, ABCG5, CD14, COPD, TXN, ADAMTS13, MT-TL2, PRKAR1A, LTA, AVP, C1QTNF9, RET, PPARA, PPARGC1A, GSTT1, KCNH2, ADH1C,
KCNN4, RMC1, MUSK, RAPGEF5, SCD, LAMC2, PLAU, MAT1A, PON2, CNR2, TNC, AHSG, CPB2, MOK, GNPDA2, TRPV1, NR3C1, VCL, FBN1, PLA2G4A, DDAH1, AGXT2, TNFSF11, CETP, ROCK2,
IL17A, PIK3CA, OSM, ARG1, PLB1, RYR1, PRKAG2, NISCH, FGG, OSMR, CCR5, HSPB2, GIPR, GDF15, CHGB, CCND1, MIR106A, XDH, TAS2R50, TXNRD1, TNNT2, IL6R, CP, MYLIP, PPIG,
ANXA1, TNNI3, AGTR2, PAFAH1B1, EPHX2, RNU1-4, KL, SORL1, JUND, RNU1-1, C4B, ATF6, ANGPTL2, CBS, KLF15, MAPT, GRK5, NPPC, MIR34A, KCTD15, RIPK2, CEBPB, APOL1, AGAP1, IGF1,
SPRY2, ITGB3, BGN, APOL6, ADRA2B, IL18, BCR, GAS6, SLC26A3, PPIA, THBS1, TCF7L2, PROKR1, KLF5, MMRN1, F11, NF1, ADM, HAMP, LTA4H, SLC12A2, PCSK9, FLI1, MEN1, STAT3,
MAT2B, LPIN1, CDKAL1, MTCH2, ANGPTL4, NR0B2, NOS2, PITX2, SELPLG, MT-CO1, SEPTIN9

Gene list: Cardiovascular Diseases
